# acute coronary syndrome; coronary artery disease

Organism: Homo sapiens
Source: Harmonizome dataset GAD Gene-Disease Associations
Set type: disease
Association: gene-disease associations curated from genetic association studies
Measurement: genetic association by data aggregation from genome-wide association and other genetic association studies

disease cluster belonging to disease group cardiovascular (Genetic Association Database)

Genes (7):
- GALNT4 (polypeptide N-acetylgalactosaminyltransferase 4)
- FGA (fibrinogen alpha chain)
- CRP (C-reactive protein)
- FGG (fibrinogen gamma chain)
- FGB (fibrinogen beta chain)
- SULT1A1 (sulfotransferase family 1A member 1)
- SULT1A2 (sulfotransferase family 1A member 2)
